Organism: Homo sapiens
Source: Rat Genome Database Pathway Ontology annotations
Evidence codes: IDA direct assay; IMP mutant phenotype; ISO sequence orthology; ISS sequence or structural similarity; TAS traceable author statement

Genes annotated directly (11):
- CUL7 (cullin 7): TAS PMID:15021886
- CUL1 (cullin 1): IMP PMID:10772955
- UBE2M (ubiquitin conjugating enzyme E2 M): TAS PMID:15694336
- CUL2 (cullin 2): IMP PMID:11818338
- UBA3 (ubiquitin like modifier activating enzyme 3): ISO PMID:11818503
- NAE1 (NEDD8 activating enzyme E1 subunit 1): IDA PMID:9694792
- NEDD8 (NEDD8 ubiquitin like modifier): TAS PMID:15180522
- CUL5 (cullin 5): TAS PMID:15021886
- CAND1: TAS PMID:15209382
- CUL3 (cullin 3): ISS PMID:12781129
- RBX1 (ring-box 1): TAS PMID:15966899

Pathway: neddylation pathway
A pathway of protein modification via conjugation with Nedd8 - a ubiquitin-like protein. All Nedd8 targets appear to be members of the cullin family. Cullins participate in the assembly of various E3 ligase complexes. The neddylation pathway is important for embryogenesis and cell cycle control in metazoa, embryonic development in animals.
Identifier: PW:0000435
Parent terms: is a protein modification pathway via conjugation with ubiquitin and ubiqutin-like molecules
